TG(14:0/20:2n6/16:0)
Homo sapiens, Harmonizome dataset HMDB Metabolites of Enzymes

Link: http://www.hmdb.ca/metabolites/HMDB42573
Set type: metabolite
Association: protein-metabolite associations by manual literature curation
Measurement: association by literature curation

Genes (34):
- CD36 (CD36 molecule (CD36 blood group))
- LIPC (lipase C, hepatic type)
- P4HB (prolyl 4-hydroxylase subunit beta)
- PLB1 (phospholipase B1)
- LIPE (lipase E, hormone sensitive type)
- LPL (lipoprotein lipase)
- DGAT1 (diacylglycerol O-acyltransferase 1)
- CPT2 (carnitine palmitoyltransferase 2)
- APOA4 (apolipoprotein A4)
- LIPF (lipase F, gastric type)
- MOGAT2 (monoacylglycerol O-acyltransferase 2)
- PNPLA3 (patatin like domain 3, 1-acylglycerol-3-phosphate O-acyltransferase)
- DGAT2 (diacylglycerol O-acyltransferase 2)
- APOA5 (apolipoprotein A5)
- CPT1A (carnitine palmitoyltransferase 1A)
- CPT1B (carnitine palmitoyltransferase 1B)
- CEL (carboxyl ester lipase)
- MTTP (microsomal triglyceride transfer protein)
- PNLIPRP2 (pancreatic lipase related protein 2 (gene/pseudogene))
- SLC27A1 (solute carrier family 27 member 1)
- APOE (apolipoprotein E)
- PNPLA4 (patatin like domain 4, phospholipase and triacylglycerol lipase)
- MGLL (monoglyceride lipase)
- MOGAT3 (monoacylglycerol O-acyltransferase 3)
- PNLIP (pancreatic lipase)
- APOA1 (apolipoprotein A1)
- CES1 (carboxylesterase 1)
- APOC3 (apolipoprotein C3)
- LIPG (lipase G, endothelial type)
- PNLIPRP1 (pancreatic lipase related protein 1)
- MOGAT1 (monoacylglycerol O-acyltransferase 1)
- LIPA (lipase A, lysosomal acid type)
- CETP (cholesteryl ester transfer protein)
- APOB (apolipoprotein B)
